Organism: Homo sapiens
Source: Alliance of Genome Resources disease annotations
Evidence codes: IAGP association of genotype and phenotype

Associated genes (1):
- PAX4 (paired box 4): implicated, IAGP

Disease: maturity-onset diabetes of the young type 9
A maturity-onset diabetes of the young that has material basis in heterozygous mutation in the PAX4 gene on chromosome 7q32.1.
Identifier: DOID:0111107
Synonyms: MODY9
Parent terms: is a maturity-onset diabetes of the young
